Gene set: Thelaziasis
Species: Homo sapiens
Database: Harmonizome dataset DISEASES Text-mining Gene-Disease Association Evidence Scores 2025
Set type: disease
Association: gene-disease associations from automated text-mining of biomedical literature
Measurement: association by text-mining

Genes (14):
STPG4 FSTL5 SCRG1 H1-8 LINS1 REPIN1 H1-6 DENND2B HAP1 NFYC NUDT10 NFYB AKAP5 SULT1A4
